CDK3
Homo sapiens, Harmonizome dataset Kinase Library Serine Threonine Kinome Atlas

cyclin-dependent kinase 3. This gene encodes a member of the cyclin-dependent protein kinase family. The protein promotes entry into S phase, in part by activating members of the E2F family of transcription factors. The protein also associates with cyclin C and phosphorylates the retinoblastoma 1 protein to promote exit from G0. [provided by RefSeq, Jul 2008] (NCBI Entrez Gene Database, 1018)

Set type: kinase
Association: substrate-kinase associations from high-thorughput phosphoproteomics data
Measurement: protein phosphorylation by PSPA

Genes (100):
NOP9, KCNB1, MAP7D2, SUV39H1, UCKL1, USP24, FMNL1, EPN1, ZCCHC8, RBM15, COL7A1, PDZD8, PERM1, CACNA1H, BCR, CHD2, CAMSAP2, CIC, MKI67, IRS4, CRY2, DOCK4, KMT2B, PLCH1, FOXL2,
TAOK2, MAGI3, SNAPIN, USP42, ZMYM3, ADD3, ADD2, PRR14L, STMN2, SEC62, PHIP, CRYBG1, SLC41A1, RECQL5, PRKAG2, PTTG1, PTTG2, NKX2-4, CDC6, FAM178B, VASH1, GAREM1, PRR12, ATP2B1, BEND5,
MGA, DNLZ, MAP4, ZNF335, EMILIN1, DDX24, BCOR, NIPBL, ABL2, BUD13, PALM, GSTA3, GSTA2, GSTA1, XRCC1, BACC1, SIPA1L1, RAPGEF6, NHSL3, ZFHX3, H1-4, UBA6, POGZ, USP6NL, RB1,
TP53BP1, TNRC18, REV1, PLEKHH1, BRAF, CDAN1, RIOK3, EGLN2, EI24, FNDC3A, SP2, KIF26A, ZNF385A, TAF4, HELB, RSL1D1, ANKLE2, SRRM2, CAVIN3, COIL, RREB1, MBOAT7, NFATC2IP, LIG3, BEGAIN
